# spore membrane bending pathway

Organism: Candida albicans SC5314
Source: Gene Ontology annotations
Aspect: biological process
Evidence codes: IEA electronic annotation

The process in which a bending force is generated in the prospore membrane to form the characteristic curved shape of the prospore.

Genes annotated directly (1):
- CDC10 (septin): acts upstream of or within, IEA

Identifier: GO:0070583
Synonyms: ascospore-type prospore membrane bending; forespore membrane bending; FSM bending
Parent terms: is a membrane organization; is a meiotic cell cycle process; part of ascospore-type prospore membrane formation
